Organism: Gallus gallus
Source: Gene Ontology annotations
Aspect: molecular function
Evidence codes: IBA biological aspect of ancestor; IEA electronic annotation

Genes annotated directly (3):
- NEU2 (neuraminidase 2): enables, IEA; IBA
- NEU4 (sialidase 4): enables, IEA; IBA
- NEU3 (neuraminidase 3): enables, IEA; IBA

GO term: exo-alpha-sialidase activity
Catalysis of the hydrolysis of alpha-(2->3)-, alpha-(2->6)-, alpha-(2->8)-glycosidic linkages of terminal sialic residues in oligosaccharides, glycoproteins, glycolipids, colominic acid and synthetic substrates.
Identifier: GO:0004308
Parent terms: is a alpha-sialidase activity
